# hereditary spastic paraplegia

Organism: Drosophila melanogaster
Source: Alliance of Genome Resources disease annotations
Evidence codes: IEA electronic annotation

A paraplegia that is characterized by progressive stiffness and contraction (spasticity) in the lower limbs.

Associated genes (33):
- Afg3l2 (AFG3 like matrix AAA peptidase subunit 2): implicated via orthology, IEA based on AFG3 (Sce), YTA12 (Sce)
- Als2 (Amyotrophic lateral sclerosis 2): implicated via orthology, IEA based on ALS2 (Hsa)
- anne (anne boleyn): implicated via orthology, IEA based on YPK9 (Sce)
- Arl6IP1 (ADP-ribosylation factor-like 6 interacting protein 1): implicated, CEA (P{KK109154}unspecified) PMID:27170313; CEA (P{GD3027}unspecified) PMID:27170313
- atl (atlastin): implicated, CEA (P{UAS-atl-RNAi}unspecified) PMID:26906425
- BORCS7 (BLOC-1 related complex subunit 7): implicated via orthology, IEA based on Borcs7 (Mmu)
- CalpA (Calpain-A): implicated via orthology, IEA based on clp-1 (Cel)
- CalpB (Calpain-B): implicated via orthology, IEA based on clp-1 (Cel)
- Drp1 (Dynamin related protein 1): implicated via orthology, IEA based on VPS1 (Sce)
- Fic (Fic domain-containing protein): implicated, CEA (Fic<30C>) PMID:38986817
- Hsp60A (Heat shock protein 60A): implicated via orthology, IEA based on HSPD1 (Hsa)
- Hsp60B (Heat shock protein 60B): implicated via orthology, IEA based on HSPD1 (Hsa)
- Hsp60C (Heat shock protein 60C): implicated via orthology, IEA based on HSPD1 (Hsa)
- Hsp60D (Heat shock protein 60D): implicated via orthology, IEA based on HSPD1 (Hsa)
- Khc (Kinesin heavy chain): implicated, CEA (M{UAS-Khc.N262S}unspecified) PMID:23209432
- L2HGDH (L-2-hydroxyglutarate dehydrogenase): implicated via orthology, IEA based on L2HGDH (Hsa)
- P5CS (Delta[1]-pyrroline-5-carboxylate synthase): implicated via orthology, IEA based on ALDH18A1 (Hsa)
- PAPLA1 (Phosphatidic Acid Phospholipase A1): implicated, CEA (PAPLA1<1>) PMID:28422159; CEA (PAPLA1<2>) PMID:28422159
- Pbp95 (PSEA-binding protein 95kD): implicated via orthology, IEA based on SNAPC4 (Hsa)
- PheRS-m (Phenylalanyl-tRNA synthetase, mitochondrial): implicated, CEA (PheRS-m<KO>|M{UAS-hFARS2.D142Y}unspecified) PMID:34878141 | implicated via orthology, IEA based on FARS2 (Hsa)
- ReepA (Receptor expression enhancing protein A): implicated, CEA (ReepA<541>|ReepB<48>) PMID:32903680
- ReepB (Receptor expression enhancing protein B): implicated, CEA (ReepA<541>|ReepB<48>) PMID:32903680
- Rpt3 (Regulatory particle triple-A ATPase 3): implicated via orthology, IEA based on RPT3 (Sce)
- Rpt3R (Regulatory particle triple-A ATPase 3-related): implicated via orthology, IEA based on RPT3 (Sce)
- Rtnl1 (Reticulon-like1): implicated, CEA (Rtnl1<1.W>) PMID:32903680; CEA (P{GD900}unspecified) PMID:22543973; CEA (P{GD900}unspecified) PMID:27170313; 1 more
- Seipin (seipin): implicated via orthology, IEA based on BSCL2 (Hsa)
- Sod1 (Superoxide dismutase 1): implicated via orthology, IEA based on SOD1 (Hsa)
- Sod3 (Superoxide dismutase 3): implicated via orthology, IEA based on SOD1 (Hsa)
- spas (spastin): implicated, CEA (spas<5.75>) PMID:21705760; CEA (spas<5.75>|P{UAS-SPAST.R388.YFP}unspecified) PMID:20154342; CEA (spas<5.75>|P{UAS-SPAST.R388.YFP}unspecified|P{UAS-SPAST.L44.) PMID:24906373; 10 more | implicated via orthology, IEA based on SPAST (Hsa), spas-1 (Cel), spast (Dre)
- spict (spichthyin): implicated via orthology, IEA based on nipa-1 (Cel)
- sws (swiss cheese): implicated, CEA (P{GD3277}unspecified) PMID:26634819; CEA (sws<1>) PMID:26634819; CEA (P{TRiP.JF03428}unspecified) PMID:26634819
- Tom70 (Translocase of outer membrane 70): implicated via orthology, IEA based on tomm70 (Dre)
- unc-104 (uncoordinated-104): implicated via orthology, IEA based on KIF1A (Hsa)

Shown not to apply (1):
- unc-104 : not implicated, CEA (unc-104<bris>) PMID:23770702

Further genes annotated to more specific terms (47):
Pect, Vsp37A, CG30100, CG33116, ATPsynC, CG34194, CG32857, CG32500, Kap-alpha3, Strump, Pi4KIIIalpha, CG10435, Spg7, CG4960, CG1309, Eaat1, Sptz, CG43999, MetRS, CG33090, CG3740, Uch, Trpm, Tbcb, CG9706,
whd, CG8043, AMPdeam, Nt5b, Cyp18a1, CG33502, M6, Syb, CG7149, Fa2h, cos, MetRS-m, Tmem63, CG13531, CG43998, CG13601, spartin, Nrg, Nazo, Rtnl2, CG11141, alpha-Spec

Identifier: DOID:2476
Synonyms: Charcot Marie Tooth Disease with Pyramidal Features, Autosomal Dominant; CMT with Pyramidal Features; familial spastic paraplegia; French settlement disease; Hereditary Motor and Sensory Neuropathy 5; hereditary motor and sensory neuropathy type V
Parent terms: is a motor peripheral neuropathy; is a paraplegia
Child terms with annotated genes: spastic ataxia 1 (1); Troyer syndrome (1); spastic ataxia 2 (1); spastic ataxia 3 (1); MASA syndrome (2); early-onset dystonia and/or spastic paraplegia (1); hereditary spastic paraplegia 70 (1); hereditary spastic paraplegia 79A (1); hereditary spastic paraplegia 87 (1); hereditary spastic paraplegia 88 (1); hereditary spastic paraplegia 90A (1); hereditary spastic paraplegia 90B (1); spastic tetraplegia, thin corpus callosum, and progressive microcephaly (1); hereditary spastic paraplegia 72B (1); hereditary spastic paraplegia 91 (1); hereditary spastic paraplegia 92 (1); hereditary spastic paraplegia 93 (3); neurodevelopmental disorder with behavioral abnormalities and childhood-onset spastic paraplegia (1); 3-methylglutaconic aciduria type 3 (3); hereditary spastic paraplegia 10 (2); hereditary spastic paraplegia 11 (1); hereditary spastic paraplegia 12 (2); hereditary spastic paraplegia 13 (4); hereditary spastic paraplegia 15 (1); hereditary spastic paraplegia 17 (1); hereditary spastic paraplegia 2 (1); hereditary spastic paraplegia 28 (1); hereditary spastic paraplegia 30 (1); hereditary spastic paraplegia 31 (3); hereditary spastic paraplegia 35 (1); hereditary spastic paraplegia 39 (1); hereditary spastic paraplegia 3A (1); hereditary spastic paraplegia 4 (1); hereditary spastic paraplegia 42 (1); hereditary spastic paraplegia 43 (2); hereditary spastic paraplegia 45 (1); hereditary spastic paraplegia 46 (1); hereditary sensory and autonomic neuropathy type 9 (1); hereditary spastic paraplegia 53 (1); hereditary spastic paraplegia 54 (1); hereditary spastic paraplegia 55 (1); hereditary spastic paraplegia 56 (1); hereditary spastic paraplegia 6 (1); hereditary spastic paraplegia 61 (1); hereditary spastic paraplegia 63 (1); hereditary spastic paraplegia 7 (1); hereditary spastic paraplegia 72A (1); hereditary spastic paraplegia 73 (1); hereditary spastic paraplegia 74 (1); hereditary spastic paraplegia 76 (2); hereditary spastic paraplegia 77 (1); hereditary spastic paraplegia 8 (1); hereditary spastic paraplegia 9A (1); hereditary spastic paraplegia 9B (1); hereditary spastic paraplegia 80 (1); hereditary spastic paraplegia 86 (1); hereditary spastic paraplegia 82 (1); hereditary spastic paraplegia 79B (1); hereditary spastic paraplegia 84 (1); hereditary spastic paraplegia 78 (1)
